Gene group: Sine oculis homeobox transcription factors (SIX)
Species: Drosophila melanogaster
Database: FlyBase gene groups
Identifier: FBgg0000751
Parent terms: subgroup of Homeobox transcription factors (HBTF)

Members (3):
- Optix (optix)
- so (sine oculis)
- Six4 (Six4)
